# ZSCAN16-AS1

Organism: Homo sapiens
Source: Enrichr library lncHUB lncRNA Co-Expression
Set type: genes whose expression correlates most with the named gene across public RNA-seq samples
Resource: https://amp.pharm.mssm.edu/lnchub/

Genes (100):
ALKBH7, ARIH2OS, ARL6IP4, ATOX1, ATP5ME, BLOC1S1, C16orf86, C1orf50, CCDC107, CCDC142, CCDC167, CCS, CDPF1, CHCHD5, CHMP6, CLDND2, COMMD4, COPS9, COX14, CUEDC2, CUTA, DGCR6L, DNLZ, DPM3, EDF1,
ELP6, ETFB, FBXL15, FDX2, FIS1, FKBP2, FMC1, GAMT, GATD3B, GPANK1, HAGH, HEXIM2, HINT2, HSCB, IDNK, IFI27L1, LAMTOR4, LENG1, MBLAC1, MCRIP1, MDP1, MGMT, MICOS13, MRPL27, MRPL28,
MRPL53, MRPL54, MRPL55, MRPS11, MSRB2, MYL5, NAA38, NAT14, NDUFA11, NDUFA13, NDUFA2, NDUFA3, NDUFAF8, NDUFB1, NDUFB10, NDUFB7, NDUFB8, NDUFS7, NFKBIL1, PET100, PEX39, PHPT1, PMVK, POP5, PRADC1,
PTGES3L-AARSD1, RING1, RNASEH2C, RNF25, SAT2, SDHAF1, SMDT1, SMIM11, SMIM11B, SNRNP35, SPATA24, STX8, SURF1, SWI5, TMEM42, TSR3, TZMP1, UQCC5, UQCR11, UROD, USE1, XTBD1, YBEY, ZFAND2B, ZNHIT1
